Structure: cloaca associated mesenchyme
Species: Mus musculus
Database: Alliance of Genome Resources curated wild-type expression
Description: The cloaca associated mesenchyme (clam) (TS:17-TS:20) is the mesenchyme surrounding the cloacal epithelium of the cloaca, an epithelial lined cavity derived from endoderm, seen early in embryonic development located at the posterior end of the embryo.
Identifier: EMAPA:27581
Parent terms: is a genitourinary system mesenchyme; is a urinary system mesenchyme; part of cloaca
Aspect: anatomical structure

Genes expressed here (11):
- Axin2 (axin 2): (TS18, RNA in situ) PMID:24479159
- Bmp4 (bone morphogenetic protein 4): (TS17, RNA in situ) PMID:30714224; (TS19, RNA in situ) PMID:30714224; 1 more
- Ctxn3 (cortexin 3): (TS17, RNA in situ)
- Dkk1 (dickkopf WNT signaling pathway inhibitor 1): (TS19, RNA in situ) PMID:24479159; (TS20, RNA in situ) PMID:24479159; 2 more
- Gli1 (GLI-Kruppel family member GLI1): (TS17, RNA in situ) PMID:17202190
- Pdgfra (platelet derived growth factor receptor, alpha polypeptide): (TS17, immunohistochemistry) PMID:30323271
- Ptch1 (patched 1): (TS17, RNA in situ) PMID:17202190
- Ptgfr (prostaglandin F receptor): (TS17, RNA in situ)
- Shh (sonic hedgehog signaling molecule): (TS17, RNA in situ) PMID:12074550
- Six1 (sine oculis-related homeobox 1): (TS17, RNA in situ) PMID:23390542
- Six2 (sine oculis-related homeobox 2): (TS19, RNA in situ) PMID:23390542; (TS17, RNA in situ) PMID:23390542
